Organism: Mus musculus (genes given as human orthologs)
Source: Harmonizome dataset MPO Gene-Phenotype Associations
Set type: phenotype
Association: gene-phenotype associations from phenotyping studies of knockout mice
Measurement: association by various assays depending on phenotype

Genes (68):
GAB1, SRA1, AIP, BMP5, NCOA3, KISS1, LGR4, JUND, AHR, BAG3, MET, EIF2AK4, EFEMP1, SLC16A1, CRBN, MBD5, EIF6, XIRP2, RCAN2, GRB14, NEGR1, MDK, GHR, AGT, CXCL14,
NFE2L2, THRA, GNMT, MGAT3, ATR, FABP2, DUSP1, MSTN, SIK3, KISS1R, FABP5, STARD4, SENP1, CES1, SELENBP1, MAPK8IP1, FABP6, SNORD50B, TKT, EIF3M, CHST14, WWOX, DYRK1A, CCNG1, G0S2,
PLA2G1B, PSAP, KCNQ1OT1, TP53, PTN, PNLIP, SERTAD2, DRD2, ARF6, PRL, KL, DEDD, SNORD50A, GPER1, STARD10, HIF1AN, MDM2, MAPK6

Gene list: decreased liver weight
reduced average weight of the bile-secreting exocrine gland (Mammalian Phenotype Ontology, MP_0003402)
Link: http://www.informatics.jax.org/searches/Phat.cgi?id=MP:0003402
